Organism: Homo sapiens
Source: Enrichr library Jensen DISEASES
Set type: genes associated with a disease
Resource: http://diseases.jensenlab.org/

Genes (11):
- BBOX1 (gamma-butyrobetaine hydroxylase 1)
- CASP1 (caspase 1)
- LYZ (lysozyme)
- MEFV (MEFV innate immunity regulator, pyrin)
- MVK (mevalonate kinase)
- NLRP3 (NLR family pyrin domain containing 3)
- PSTPIP1 (proline-serine-threonine phosphatase interacting protein 1)
- SAA1 (serum amyloid A1)
- TRIM5 (tripartite motif containing 5)
- ZNF200 (zinc finger protein 200)
- ZNF205 (zinc finger protein 205)

Set: Familial Mediterranean fever
